Disease: familial hyperaldosteronism III
Species: Xenopus laevis
Database: Alliance of Genome Resources disease annotations
Description: A familial hyperaldosteronism characterized by hypertension secondary to massive adrenal mineralocorticoid production that has material basis in heterozygous mutation in the KCNJ5 gene on chromosome 11q24.
Identifier: DOID:0061248
Synonyms: familial hyperaldosteronism type 3; Familial Hyperaldosteronism, Type III; FH3; FH III; HALD3
Parent terms: is a autosomal dominant disease; is a familial hyperaldosteronism
Evidence codes: IEA electronic annotation

Associated genes (2):
- kcnj5.L (potassium inwardly rectifying channel subfamily J member 5 L homeolog): implicated via orthology, IEA based on KCNJ5 (Hsa)
- kcnj5.S (potassium inwardly rectifying channel subfamily J member 5 S homeolog): implicated via orthology, IEA based on KCNJ5 (Hsa)
